# histone H4R3 demethylase activity

Organism: Homo sapiens
Source: Gene Ontology annotations
Aspect: molecular function
Evidence codes: IBA biological aspect of ancestor; IDA direct assay

Catalysis of the removal of the methyl group from a modified arginine residue at position 3 of the histone H4 protein. This is a dioxygenase reaction that is dependent on Fe(II) and 2-oxoglutarate.

Genes annotated directly (1):
- JMJD6 (jumonji domain containing 6, arginine demethylase and lysine hydroxylase): enables, IDA PMID:17947579; IDA PMID:24360279; IBA

Identifier: GO:0033749
Synonyms: histone demethylase activity (H4-R3 specific); histone H4-methyl-arginine-3 demethylase activity; histone H4R3me demethylase activity
Parent terms: is a 2-oxoglutarate-dependent dioxygenase activity; is a histone H4 demethylase activity
